PYCR3 (Homo sapiens): relations recorded in curated interaction databases

PYCR3 interacts with AARSD1 (BioGRID) [PMID 33961781]; ABT1 (BioGRID) [PMID 33961781]; AKT1 (BioGRID) [PMID 34941261]; ALDH3B2 (BioGRID) [PMID 33961781]; ANKRD55 (BioGRID) [PMID 31620119]; ARFGAP1 (BioGRID) [PMID 33961781]; ATF1 (BioGRID) [PMID 25192599]; ATXN1 (BioGRID) [PMID 25959826]; BABAM1 (IntAct/BioGRID) [PMID 19615732]; BAG4 (IntAct/BioGRID) [PMID 32296183]; BAP1 (BioGRID) [PMID 35446349]; BCAR1 (BioGRID) [PMID 33001583]; CCDC6 (BioGRID) [PMID 33961781]; CDK7 (BioGRID) [PMID 36042349]; CDKN2B (IntAct/BioGRID) [PMID 23718855, 32296183]; CFTR (IntAct) [PMID 36012204]; CIAO2A (BioGRID) [PMID 33961781]; CUL3 (IntAct/BioGRID) [PMID 21145461]; CYTH1 (BioGRID) [PMID 33961781]; CYTH2 (BioGRID) [PMID 33961781]; DGCR8 (BioGRID) [PMID 24778252]; DNAJB1 (BioGRID) [PMID 33957083, 33961781]; DNAJB4 (BioGRID) [PMID 33961781]; DYRK1A (BioGRID) [PMID 30773093]; EGLN3 (BioGRID) [PMID 26972000].
PYCR3 interacts with ENG (IntAct/BioGRID) [PMID 31540324]; FBXW7 (BioGRID) [PMID 33658012]; FKBP6 (BioGRID) [PMID 33961781]; FUS (BioGRID) [PMID 25192599]; FXR1 (IntAct/BioGRID) [PMID 21653829]; FXR2 (IntAct/BioGRID) [PMID 21653829]; FZR1 (BioGRID) [PMID 33306668]; GPD1L (BioGRID) [PMID 26344197]; GPX7 (BioGRID) [PMID 33961781]; GTF2F1 (BioGRID) [PMID 33961781]; HDAC1 (BioGRID) [PMID 34709266]; HEXIM1 (BioGRID) [PMID 29845934]; HLA-DPB1 (BioGRID) [PMID 33961781]; HOXA1 (IntAct/BioGRID) [PMID 21653829]; HSCB (IntAct/BioGRID) [PMID 28380382]; HVCN1 (BioGRID) [PMID 33961781]; INAVA (BioGRID) [PMID 33961781]; INS (BioGRID) [PMID 32457219]; ISCA1 (BioGRID) [PMID 33961781]; KATNIP (IntAct) [PMID 26714646]; KCNG1 (BioGRID) [PMID 33961781]; KCTD12 (BioGRID) [PMID 33961781]; KDM1A (BioGRID) [PMID 34709266]; KDM6B (BioGRID) [PMID 30224337]; KLHDC10 (BioGRID) [PMID 33961781].
PYCR3 interacts with KLHL26 (BioGRID) [PMID 33961781]; KLRD1 (BioGRID) [PMID 33961781]; LACRT (BioGRID) [PMID 33961781]; LBP (BioGRID) [PMID 21988832]; LRRK2 (IntAct) [PMID 31046837]; MAP7 (BioGRID) [PMID 33961781]; MICU2 (BioGRID) [PMID 33961781]; MRPS18C (BioGRID) [PMID 33961781]; MTMR14 (BioGRID) [PMID 27432908, 28675297]; MYC (BioGRID) [PMID 29467282, 36708875]; MYCN (BioGRID) [PMID 35013218]; NR2C2 (BioGRID) [PMID 30463901]; NTAQ1 (IntAct/BioGRID) [PMID 32296183]; NXPH1 (BioGRID) [PMID 33961781]; PCMT1 (IntAct/BioGRID) [PMID 26186194, 28514442, 33961781]; PDK1 (BioGRID) [PMID 33961781]; PDK2 (BioGRID) [PMID 33961781]; PHF21A (BioGRID) [PMID 34709266]; PLEKHA4 (BioGRID) [PMID 31091453]; PPP1CC (BioGRID) [PMID 30344098]; PRKN (BioGRID) [PMID 35256949]; PRMT1 (BioGRID) [PMID 34728620]; PRMT6 (IntAct/BioGRID) [PMID 23455924]; PSMA4 (BioGRID) [PMID 22863883]; PSMA6 (BioGRID) [PMID 22863883].
PYCR3 interacts with PSMA7 (BioGRID) [PMID 22863883]; PSMB1 (IntAct/BioGRID) [PMID 22863883, 32296183]; PSMB2 (BioGRID) [PMID 22863883]; PSMB3 (BioGRID) [PMID 22863883]; PSMB5 (BioGRID) [PMID 22863883]; PTGES3L-AARSD1 (BioGRID) [PMID 33961781]; PUSL1 (BioGRID) [PMID 33961781]; PYCR1 (IntAct/BioGRID) [PMID 26186194, 28514442, 33961781]; PYCR2 (IntAct/BioGRID) [PMID 26186194, 28514442, 33961781]; RCOR1 (BioGRID) [PMID 34709266]; RECQL4 (BioGRID) [PMID 29229926]; RIN3 (BioGRID) [PMID 32552912]; RPL23 (BioGRID) [PMID 33961781]; SDCBP (IntAct/BioGRID) [PMID 25416956, 32296183]; SNX11 (BioGRID) [PMID 26186194]; SPRTN (BioGRID) [PMID 33567341]; SUPT6H (BioGRID) [PMID 33961781]; TBC1D22B (IntAct) [PMID 23572552]; TIPARP (BioGRID) [PMID 35439318]; TNS2 (BioGRID) [PMID 28675297]; TP53 (IntAct) [PMID 22653443]; TRIM14 (BioGRID) [PMID 29053956]; TRIM33 (BioGRID) [PMID 33961781]; TRIM67 (BioGRID) [PMID 36215168]; UBC (BioGRID) [PMID 27182664].
PYCR3 interacts with UFL1 (BioGRID) [PMID 32807901]; UIMC1 (IntAct/BioGRID) [PMID 19615732]; ULK2 (IntAct) [PMID 20562859]; USP9X (BioGRID) [PMID 33961781]; WDR5 (BioGRID) [PMID 33022573]; ZCCHC9 (BioGRID) [PMID 33961781]; ZMYND8 (BioGRID) [PMID 33961781]; ZNF687 (BioGRID) [PMID 33961781].